Organism: Homo sapiens
Source: Harmonizome
Gene-disease associations curated from genetic association studies

## atrial fibrillation; heart diseases; thrombosis
disease cluster belonging to disease group cardiovascular (Genetic Association Database)
Genes: F5

## carcinoma; dna damage; nasopharyngeal neoplasms
disease cluster belonging to disease group cancer (Genetic Association Database)
Genes: CYP2E1, OGG1, XRCC1

## gram-negative infection
disease cluster belonging to disease group infection (Genetic Association Database)
Genes: CD14, TLR4

## hereditary spherocytosis (protein 4.2notame).
disease cluster belonging to disease group other (Genetic Association Database)
Genes: EPB42

## altered b vitamin/thiol metabolism
disease cluster belonging to disease group metabolic (Genetic Association Database)
Genes: MTRR

## fetal growth retardation; insulin resistance
disease cluster belonging to disease group unknown (Genetic Association Database)
Genes: FABP2

## cardiovascular disease; cerebrovascular disease
disease cluster belonging to disease group cardiovascular (Genetic Association Database)
Genes: CTSG, CX3CR1

## chronic renal failure; diabetes mellitus type ii; diabetes mellitus, type 2; glomerulonephritis; kidney failure, chronic; polycystic kidney, autosomal dominant
disease cluster belonging to disease group unknown (Genetic Association Database)
Genes: APOE

## tpa-induced apoptosis
disease cluster belonging to disease group other (Genetic Association Database)
Genes: ICAM1

## insulin resistance; prediabetic state
disease cluster belonging to disease group metabolic (Genetic Association Database)
Genes: NR4A3

## body weight; insulin resistance; syndrome
disease cluster belonging to disease group unknown (Genetic Association Database)
Genes: APOE

## drug-induced liver injury; hematologic diseases; hepatitis, toxic; large-cell lymphomas; lymphoma, large b-cell, diffuse; mucositis
disease cluster belonging to disease group unknown (Genetic Association Database)
Genes: MTHFR

## cystic fibrosis; lung diseases; pseudomonas infections
disease cluster belonging to disease group other (Genetic Association Database)
Genes: NR3C1

## coronary disease; hypercholesterolemia
disease cluster belonging to disease group cardiovascular (Genetic Association Database)
Genes: ACE, APOE

## amyotrophic lateral sclerosis; bone resorption; lead poisoning
disease cluster belonging to disease group neurological (Genetic Association Database)
Genes: ALAD

## acquired immunodeficiency syndrome; cardiovascular diseases
disease cluster belonging to disease group infection (Genetic Association Database)
Genes: MMP9

## glucose tolerance; insulin; polycystic ovary syndrome; androgen levels; anthropometric measuments
disease cluster belonging to disease group metabolic (Genetic Association Database)
Genes: IRS1

## response to citalopram treatment
disease cluster belonging to disease group pharmacogenomic (Genetic Association Database)
Genes: BMP7, EIF4A1P1, NOL4, RORA, UBE3C

## cholesterol, hdl; triglycerides; cholesterol, ldl
disease cluster belonging to disease group metabolic (Genetic Association Database)
Genes: APOA5

## hereditary nonspherocytic hemolytic anemia (hnsha).
disease cluster belonging to disease group other (Genetic Association Database)
Genes: GPI

## chronic ulcerative colitis; colitis, ulcerative; folic acid deficiency; hyperhomocysteinemia
disease cluster belonging to disease group immune (Genetic Association Database)
Genes: MTHFR

## carcinoma, hepatocellular; hepatitis b, chronic; lcc - liver cell carcinoma; liver cirrhosis; liver neoplasms
disease cluster belonging to disease group cancer (Genetic Association Database)
Genes: HLA-DQA1, HLA-DQB1

## abnormalities, multiple; arrhythmias, cardiac; autonomic nervous system diseases; death, sudden; hypoventilation; syndrome
disease cluster belonging to disease group developmental (Genetic Association Database)
Genes: PHOX2B

## low-level lead exposure
disease cluster belonging to disease group metabolic (Genetic Association Database)
Genes: ALAD, SLC15A2

## hepatitis c; hepatitis c, chronic; substance abuse, intravenous
disease cluster belonging to disease group infection (Genetic Association Database)
Genes: IL12B

## meningococcal septic shock
disease cluster belonging to disease group infection (Genetic Association Database)
Genes: SERPINE1

## non-small cell lung carcinoma
A lung carcinoma that is characterized as any type of epithelial lung cancer other than small cell lung carcinoma. (Human Disease Ontology, DOID_3908)
Genes: CDKN2A, HDAC9, ITGB8, TP53, TWIST1

## altered lipid oxidation and early insulin secretion
disease cluster belonging to disease group metabolic (Genetic Association Database)
Genes: PPARGC1A

## cognitive function; motor function
disease cluster belonging to disease group psych (Genetic Association Database)
Genes: BDNF

## bone marrow diseases; dyskeratosis congenita; syndrome
disease cluster belonging to disease group metabolic (Genetic Association Database)
Genes: TINF2


Collection: GAD Gene-Disease Associations
